microRNA set: intestinal epithelial structure maintenance (GO:0060729)
Species: Homo sapiens
Database: miEAA, GO Annotations indirect mature

microRNAs (86):
hsa-let-7b-5p, hsa-let-7i-5p, hsa-miR-1-3p, hsa-miR-101-3p, hsa-miR-101-5p, hsa-miR-105-5p, hsa-miR-124-3p, hsa-miR-1247-5p, hsa-miR-1323, hsa-miR-136-5p, hsa-miR-138-5p, hsa-miR-140-5p, hsa-miR-145-5p, hsa-miR-1468-3p, hsa-miR-146a-5p, hsa-miR-146b-5p, hsa-miR-15a-5p, hsa-miR-181b-2-3p, hsa-miR-185-5p, hsa-miR-199a-5p, hsa-miR-206, hsa-miR-21-5p, hsa-miR-211-5p, hsa-miR-214-5p, hsa-miR-24-3p,
hsa-miR-26b-5p, hsa-miR-3160-3p, hsa-miR-3194-3p, hsa-miR-329-3p, hsa-miR-335-5p, hsa-miR-338-5p, hsa-miR-362-3p, hsa-miR-3658, hsa-miR-3714, hsa-miR-383-3p, hsa-miR-3910, hsa-miR-4279, hsa-miR-4284, hsa-miR-4466, hsa-miR-4487, hsa-miR-4659a-3p, hsa-miR-4659b-3p, hsa-miR-4691-5p, hsa-miR-4694-3p, hsa-miR-4698, hsa-miR-4738-3p, hsa-miR-4742-3p, hsa-miR-4746-3p, hsa-miR-4753-5p, hsa-miR-4793-5p,
hsa-miR-483-3p, hsa-miR-488-3p, hsa-miR-495-3p, hsa-miR-506-3p, hsa-miR-510-3p, hsa-miR-515-5p, hsa-miR-5196-3p, hsa-miR-519e-5p, hsa-miR-524-5p, hsa-miR-526b-5p, hsa-miR-548g-3p, hsa-miR-548o-3p, hsa-miR-548q, hsa-miR-556-5p, hsa-miR-558, hsa-miR-5681a, hsa-miR-5691, hsa-miR-592, hsa-miR-6077, hsa-miR-6089, hsa-miR-630, hsa-miR-6514-3p, hsa-miR-6730-5p, hsa-miR-675-5p, hsa-miR-6768-3p,
hsa-miR-6792-3p, hsa-miR-6805-3p, hsa-miR-6811-3p, hsa-miR-6847-3p, hsa-miR-6884-3p, hsa-miR-7-5p, hsa-miR-764, hsa-miR-7977, hsa-miR-8064, hsa-miR-8485, hsa-miR-942-5p
